Set: PMC8160578-JCB 202009147 TableS3.xlsx-CDK4 6-Dependent genes-Gene CDK4
Species: Homo sapiens
Database: Enrichr library Rummagene kinases
Study: PMC8160578
Set type: gene sets mined from supplementary tables of open-access papers
Resource: https://rummagene.com/

Genes (446):
ANP32E, AUNIP, DONSON, CEP152, CCSAP, CENPA, CIT, TEDC1, DBF4, FANCG, CDKN3, LMNB1, SLFN11, PTTG2, XRCC3, VASH2, ESPL1, KIF11, ARNT2, SP4, NCAPD2, LIN9, SPC24, IQGAP3, CCNF,
CDT1, SLC1A4, GAS2L3, SVIP, MSH6, PSIP1, CENPK, LRRC45, NEURL1B, ARHGAP19, FANCD2, GEN1, SMCO4, DCK, MTFR2, ELAVL2, TIPIN, WDR76, CCP110, SMC2, STARD8, CDCA8, ARHGEF39, PRIM1, GINS2,
ZWILCH, SH3BP1, GGH, DSCC1, HELLS, C5, CSPG5, PTTG3P, HMGB2, NUDT1, WDHD1, PLK4, UNG, FAM111A, PRELID2, RACGAP1, SCML2, TMEM106C, TIPE1, EMP2, HYLS1, LRR1, CCNA2, FEN1, H1-10,
JPH1, UBE2S, NDC80, MCM5, PCNA, FAAP24, TLCD4, ORC1, CEP135, USP1, KNTC1, RTKN2, CEP55, CDCA2, DEPDC1, SGO2, CNTRL, CENPP, LIG1, NRM, ARL6IP1, EVI2B, CDC45, BLM, NUF2,
LYPD6, RRM1, MELK, DEK, TCOF1, CCDC150, MKI67, SAP30, TEDC2, BUB1B, SLF1, RAD51C, H2AZ1, RUMY1, EYA1, CCNE1, PARPBP, SGO1, TRIP13, TK1, CCNB2, TACC3, TBC1D31, BCL2L12, MBOAT1,
E2F8, E2F7, LIN52, RAD54L, TTK, CENPW, POLD1, LRRCC1, SHCBP1, TPX2, RAD54B, CENPO, BTG3, BARD1, KIF22, CHAF1A, JADE1, PRR11, PBK, PIMREG, GINS4, ATAD2, PCLAF, RAD18, RFC4,
HROB, N4BP3, CLSPN, EXPH5, CDC7, CEP85, ARHGEF26, MMS22L, E2F2, KIF18A, CDC25C, PAQR4, RFC5, XRCC2, TOP2A, POGLUT3, BORA, HMGB3, SKA1, H1-0, GPRIN1, UBR7, ESCO2, PIF1, TCF19,
MCM2, RUMY2, CEP128, EFCAB11, SLC43A3, LEF1, FANCI, LIN54, VRK1, PKMYT1, DEPDC1B, TROAP, DDX12P, KIF18B, PASK, PLK1, PHF19, KIF14, HAUS8, RUMY3, KIFC1, STMN1, CEP72, SKA3, DNMT3B,
DYNC2I2, CPAP, MASTL, KNL1, TRIM59, ANLN, MAD2L1, NEK2, HMMR, MYBL1, SCARA3, KHK, SLFN13, SPDL1, SERTAD4, MDFIC, UHRF1, ARHGAP11A, CKS1B, CCDC15, GTSE1, PSRC1, HMGN2, ZNF880, FANCA,
RFC3, PRC1, POLE2, KIF20A, RAD51AP1, MTCL2, FOXM1, CENPM, GUCY1B1, H2AZ2, CCDC18, TICRR, NEIL3, CDK1, RPA2, DDX11L8, HJURP, H2AX, KIF4A, RPA3, NSD2, TMEM107, FBXO5, SMC4, SEPTIN3,
MID1, KIF15, ZGRF1, PHGDH, UBE2T, EME1, MPHOSPH9, RAD21, RNASEH2A, POLA1, FANCB, CABLES2, ERCC6L, CDC25A, MSH2, MNS1, MCM8, DIAPH3, FST, NUP210, KIF4B, CARHSP1, FANCM, GINS1, KNSTRN,
E2F1, CDCA5, DTL, TYMS, POLA2, MYB, ASF1B, FAM161A, CENPF, FN3KRP, MYBL2, CEP78, POLQ, DDIAS, ORC6, GMNN, SUV39H1, HIRIP3, SASS6, MGME1, OIP5, CHAF1B, CDC6, SLC6A17, DHFR,
TELO2, CHTF18, RMI1, SACK1D, GINS3, CENPH, CKAP2, TRAIP, NCAPG2, TIMELESS, MND1, TONSL, DOCK10, GPSM2, CHEK1, FANCC, RMI2, RPP25, GRK6, NRGN, ARHGAP33, CCHCR1, DUT, MXD3, AURKA,
CDK2, UBE2C, RIBC2, BRIP1, ZWINT, DNMT1, NASP, CIP2A, RNF26, NEMP1, DSN1, KIF23, KIF2C, FZR1, BRCA1, CCDC77, POLE, CDCA7, RPS6KA5, ILDR2, SAPCD2, KIF24, TEX30, EXO1, POLD3,
MCM4, CCDC34, WEE1, DLGAP5, TMEM97, CDC20, RAD51, MCM10, DHFR2, PSMC3IP, RGMA, KIF20B, KITLG, RFC2, USP37, CKS2, HASPIN, RHNO1, MARCHF3, SPAG5, CSRP2, CENPL, CDKN2D, CENPU, MIS18BP1,
ECT2, BIRC5, CHAC1, MIS18A, BCL2, DCLRE1B, MTBP, ZNF367, PARP2, POC1A, RTN4R, NUP62CL, ATAD5, RBL1, CCNB1, IQCC, CENPQ, FBF1, DPYSL3, DTYMK, KPNA2, GJC1, DNAJC9, BUB1, ITPKA,
TMPO, NMU, MCM7, PMP22, PTTG1, BRCA2, MCM6, DHTKD1, WDR62, RRM2, RUMY4, CENPN, CENPE, NCAPG, CKAP2L, STIL, INCENP, SPC25, NUSAP1, RECQL4, TXNDC16, EZH2, AURKB, NCAPD3, NCAPH,
ASPM, HAUS5, CCNE2, PRIM2, UBALD2, TAF5, LMNB2, CDCA3, GAS1, CDKN2C, EPOR, LBR, CENPI, ERFE, KCNK5, FIGNL1, DDX11, DNA2, NCAPH2, MCM3, CDC25B
